Organism: Escherichia coli K-12
Source: Gene Ontology annotations
Aspect: cellular component
Evidence codes: IBA biological aspect of ancestor; IDA direct assay

Genes annotated directly (1):
- rnpA (RNase P protein component): part of, IDA PMID:386349; IBA

GO term: ribonuclease P complex
A ribonucleoprotein complex that catalyzes cleavage of the leader sequence of precursor tRNAs (pre-tRNAs), generating the mature 5' end of tRNAs.
Identifier: GO:0030677
Synonyms: RNase P complex
Parent terms: is a endoribonuclease complex; is a ribonucleoprotein complex
